Disease: ornithine translocase deficiency
Species: Xenopus laevis
Database: Alliance of Genome Resources disease annotations
Description: An amino acid metabolic disorder that has material basis in deficiency of ornithine translocase resulting in the accumulation of ammonia in the blood.
Identifier: DOID:0050720
Synonyms: HHH; HHHS; HHH syndrome; hyperornithinemia-hyperammonemia-homocitrullinemia syndrome; hyperornithinemia-hyperammonemia-homocitrullinuria; hyperornithinemia-hyperammonemia-homocitrullinuria (HHH) syndrome
Parent terms: is a syndrome; is a Hyperammonemia; is a urea cycle disorder
Evidence codes: IEA electronic annotation

Associated genes (1):
- slc25a15.2.L (solute carrier family 25 member 15, gene 2 L homeolog): implicated via orthology, IEA based on SLC25A15 (Hsa)
